Set: MUSCLE NODE1645
Species: Homo sapiens
Database: SignatureDB (Staudt laboratory)

Genes (24):
ACTA1, ACTN2, ATP2A1, CKM, COX6A2, CSRP3, MB, MYH2, MYH7, MYL1, MYL2, MYL11, MYOZ1, MYOZ2, NEB, SLN, TCAP, TNNC1, TNNI1, TNNI2, TNNT1, TPM1, TPM2, TTN
